Organism: Rattus norvegicus
Source: Gene Ontology annotations
Aspect: molecular function
Evidence codes: IBA biological aspect of ancestor; IDA direct assay; IEA electronic annotation; ISO sequence orthology; TAS traceable author statement

Genes annotated directly (4):
- Cacna1e: enables, TAS PMID:9405717
- Cacna1g: enables, IDA PMID:16935432; IDA PMID:18759855; IDA PMID:18760992; IBA; 2 more
- Cacna1h: enables, IDA PMID:11073957; IDA PMID:16935432; IBA; IEA; 1 more
- Cacna1i: enables, IDA PMID:10066244; IDA PMID:16935432; IDA PMID:18760992; IBA; 1 more

GO term: low voltage-gated calcium channel activity
Enables the transmembrane transfer of a calcium ion by a low voltage-gated channel. A low voltage-gated channel is a channel whose open state is dependent on low voltage across the membrane in which it is embedded.
Identifier: GO:0008332
Synonyms: low voltage gated calcium channel activity; low voltage-dependent calcium channel activity
Parent terms: is a voltage-gated calcium channel activity
